Organism: Drosophila melanogaster
Source: FlyBase gene groups

Members (31):
- CG1208 (uncharacterized protein)
- CG1213 (uncharacterized protein)
- CG14605 (uncharacterized protein)
- CG14606 (uncharacterized protein)
- CG15406 (uncharacterized protein)
- CG15408 (uncharacterized protein)
- CG17929 (uncharacterized protein)
- CG17930 (uncharacterized protein)
- CG31100 (uncharacterized protein)
- CG32053 (uncharacterized protein)
- CG32054 (uncharacterized protein)
- CG3285 (uncharacterized protein)
- CG33281 (uncharacterized protein)
- CG33282 (uncharacterized protein)
- CG4607 (uncharacterized protein)
- CG6484 (uncharacterized protein)
- CG6901 (uncharacterized protein)
- CG7882 (uncharacterized protein)
- CG8249 (uncharacterized protein)
- CG8837 (uncharacterized protein)
- Glut1 (Glucose transporter 1)
- Glut3 (Glucose transporter type 3)
- nebu (nebulosa)
- pippin (pippin)
- Srg2 (Sting-regulated gene 2)
- sut1 (sugar transporter 1)
- sut2 (sugar transporter 2)
- sut3 (sugar transporter 3)
- sut4 (sugar transporter 4)
- Tret1-1 (Trehalose transporter 1-1)
- Tret1-2 (Trehalose transporter 1-2)

Gene group: Slc2 family of hexose sugar transporters (SLC2)
Identifier: FBgg0000691
Parent terms: subgroup of Transmembrane carrier proteins (SLC)
